tRNA charging pathway
Mus musculus, MouseCyc, ConsensusPathDB

Genes (40):
Aars1, Aars2, Aarsd1, Cars1, Cars2, Dars1, Dars2, Ears2, Eprs1, Fars2, Farsa, Farsb, Gars1, Hars1, Hars2, Iars1, Iars2, Kars1, Lars1, Lars2, Mars1, Mars2, Nars1, Nars2, Pars2,
Qars1, Qrsl1, Rars1, Rars2, Sars1, Sars2, Tars1, Tars2, Tars3, Vars1, Vars2, Wars1, Wars2, Yars1, Yars2
